ataxia-telangiectasia
Homo sapiens, PTMsigDB

Category: disease-associated sites curated by PhosphoSitePlus

Proteins with sites that go down (4):
- TP53 (tumor protein p53): S15 down; PMID 9733515
- TP53BP1 (tumor protein p53 binding protein 1): S25 down; PMID 19876065
- ABL1 (ABL proto-oncogene 1, non-receptor tyrosine kinase): S446 down; PMID 9168116
- BRCA1 (BRCA1 DNA repair associated): S1423 down; S1457 down; S1387 down; PMID 10866324
